Retinoic acid BOSS
Homo sapiens, Enrichr library DSigDB

Set type: genes related to a drug: targets, kinase assay hits, perturbation signatures and literature links
Resource: http://tanlab.ucdenver.edu/DSigDB/DSigDBv1.0/

Genes (232):
CSF3, ROCK1, KAT2A, TBX1, PRRT2, MPO, PAX3, PGAP1, PCNA, ROS1, BRIP1, CDCA7L, AKR1B1, NR1I2, PRDX2, TP53, RDH10, PAX2, NR0B1, ITGAE, NFE2L2, PGD, TSC1, NANOGP8, STXBP1,
CD53, NR1I3, AHR, ATP8A2, IL2, NR2C1, IL4, CSPG4, STAT3, ESRRB, RXRG, TNF, DDR2, CYCS, GAP43, IGFBP1, INS, RARA, OPTN, MMP9, CYP2C8, IL2RA, PLG, CASP9, RUNX2,
POLD4, CYP2B6, IL27, EGF, NR6A1, CDT1, CDH2, DIAPH3, NR1H3, GCG, BMP4, ICAM1, NEUROG3, SLC22A3, CKAP4, NPM1, CTDSPL, CASP8, FN1, TRA, NR3C1, PITX2, EGFR, GLI2, ACKR5,
SOX2, LBX1, NR1H2, FUT4, KDM5A, EP300, KRT10, TRAPPC9, ESRRG, BDNF-AS, KLF4, MCL1, PRAM1, ASRGL1, IFNA1, MXD3, F3, TUBE1, NR4A2, KRT8, CBL, RNASEH2A, FGF13, PTBP2, NELFCD,
SST, IFIH1, PTGER2, PARP2, CYP26A1, RXRA, MSC, ARTN, MYC, HOXD11, GJA1, BAG1, PGP, IDE, POLR2D, CFTR, RARG, EPHB2, PML, PLAT, ALDH1B1, MMP2, CYP2C9, PTN, NGF,
GFAP, KIT, FOXP3, PDX1, ALB, FOXA2, CFDP1, CD4, GCH1, HOXA4, STRA8, SOX9, CD44, ENO1, NR5A2, ATP1A3, CSF2, CD8A, VEGFA, CASP3, CSH1, NFKB2, VDR, CD34, F9,
MAPK3, COX8C, LRAT, ISYNA1, CEACAM1, PPARD, ALDH1A1, LIF, IL10, NR3C2, DDX4, SLC5A5, REG1A, HNF4A, RHOD, TCOF1, MYCN, NR2F6, USP1, HDAC2, BMP2, TGM2, AFP, ABCB1, NACC1,
NDUFA2, DAND5, APP, CX3CR1, NR4A1, OSBPL1A, PALS2, VIM, RBP5, HSPB1, HSD17B6, LDHA, POMC, PDSS1, SMAD2, IRF6, CDKN2A, IRF1, CYGB, IL3, NR1H4, NR5A1, RARB, BCL2, HIF1A,
EHMT2, STRA6, ISL1, IL6, ESR1, AR, HPD, SOD1, FGF10, IL1B, MNX1, FABP5, NES, ALDH1A2, SLC25A20, DUSP1, ABCA1, PPARG, MPV17, THRA, RHO, ITGB2, NSG1, HK1, TACR2,
MTR, ALDH1A3, THY1, ESRRA, AURKB, WT1, HSD17B1
